# hydrolase activity, acting on carbon-nitrogen (but not peptide) bonds, in cyclic amidines

Organism: Sus scrofa
Source: Gene Ontology annotations
Aspect: molecular function
Evidence codes: IEA electronic annotation

Catalysis of the hydrolysis of any non-peptide carbon-nitrogen bond in a cyclic amidine, a compound of the form R-C(=NH)-NH2.

Genes annotated directly (1):
- AICDA (activation induced cytidine deaminase): enables, IEA

Further genes annotated to more specific terms (27):
- CDA (cytidine deaminase)
- MTHFD2 (methylenetetrahydrofolate dehydrogenase (NADP+ dependent) 2, methenyltetrahydrofolate cyclohydrolase)
- A0A287A3I4
- APOBEC2 (apolipoprotein B mRNA editing enzyme catalytic subunit 2)
- ADAR (adenosine deaminase RNA specific)
- DCTD (dCMP deaminase)
- ATIC (5-aminoimidazole-4-carboxamide ribonucleotide formyltransferase/IMP cyclohydrolase)
- ADA (adenosine deaminase)
- MAPDA (N6-Methyl-AMP deaminase)
- CDADC1 (cytidine and dCMP deaminase domain containing 1)
- MTHFD2L (methylenetetrahydrofolate dehydrogenase (NADP+ dependent) 2 like)
- LACC1 (laccase domain containing 1)
- GCH1 (GTP cyclohydrolase 1)
- AMPD1 (adenosine monophosphate deaminase 1)
- AMPD3 (adenosine monophosphate deaminase 3)
- ADAT1 (adenosine deaminase tRNA specific 1)
- APOBEC1 (apolipoprotein B mRNA editing enzyme catalytic subunit 1)
- ADARB1 (adenosine deaminase RNA specific B1)
- ADARB2 (adenosine deaminase RNA specific B2 (inactive))
- A0A8D1IP51
- AMPD2 (adenosine monophosphate deaminase 2)
- ADAT2 (adenosine deaminase tRNA specific 2)
- ADAD2 (adenosine deaminase domain containing 2)
- GDA (guanine deaminase)
- ADAD1 (adenosine deaminase domain containing 1)
- ADA2 (adenosine deaminase 2)
- MTHFD1 (methylenetetrahydrofolate dehydrogenase, cyclohydrolase and formyltetrahydrofolate synthetase 1)

Identifier: GO:0016814
Parent terms: is a hydrolase activity, acting on carbon-nitrogen (but not peptide) bonds
Child terms with annotated genes: adenosine deaminase activity (11); cytidine deaminase activity (7); dCMP deaminase activity (2); dCTP deaminase activity (1); guanine deaminase activity (1); cyclohydrolase activity (5); 2'-deoxyadenosine deaminase activity (1); adenosine-phosphate deaminase activity (3)
